GO term: positive regulation of protein localization to cell division site involved in mitotic actomyosin contractile ring assembly
Species: Saccharomyces cerevisiae S288C
Database: Gene Ontology annotations
Description: Any process that activates or increases the frequency, rate or extent of protein localization to cell division site involved in mitotic actomyosin contractile ring assembly.
Identifier: GO:0110083
Parent terms: is a regulation of protein localization to cell division site involved in mitotic actomyosin contractile ring assembly; is a positive regulation of protein localization
Regulates: positively regulates protein localization to cell division site involved in mitotic actomyosin contractile ring assembly
Aspect: biological process
Evidence codes: IMP mutant phenotype

Genes annotated directly (1):
- CDC5 (polo kinase CDC5): involved in, IMP (occurs in cellular bud neck; happens during mitotic anaphase; has input TUS1) PMID:16763112
